Phenotype: abnormal vision
Species: Rattus norvegicus
Database: Rat Genome Database, Mammalian Phenotype annotations
Description: any anomaly in the ability to see
Identifier: MP:0002090
Synonyms: abnormal visual ability; eye: visual abnormalities; visual abnormalities
Parent terms: is a abnormal eye physiology

Genes whose perturbation gives this phenotype (1):
- Myo15a (myosin XVA): PMID:21479269
